nucleosome disassembly
Caenorhabditis elegans, Gene Ontology annotations

The controlled breakdown of nucleosomes, the beadlike structural units of eukaryotic chromatin composed of histones and DNA.

Identifier: GO:0006337
Parent terms: is a protein-DNA complex disassembly; is a nucleosome organization
Aspect: biological process
Evidence codes: IBA biological aspect of ancestor; IEA electronic annotation; NAS non-traceable author statement

Genes annotated directly (6):
- hmg-4 (FACT complex subunit SSRP1-A): involved in, NAS PMID:30336114
- spt-16 (FACT complex subunit spt-16): involved in, NAS PMID:30336114
- hmg-3 (FACT complex subunit ssrp1-B): involved in, NAS PMID:30336114
- lex-1 (Tat-binding homolog 7): involved in, IBA
- unc-85 (putative histone chaperone asf-1): involved in, IEA
- asfl-1 (putative histone chaperone asf-1-like protein): involved in, IEA

Complexes and other annotated entities (2):
- FACT complex hmg-3 variant: involved in, NAS PMID:30336114
- FACT complex hmg-4 variant: involved in, NAS PMID:30336114
